Relations of Saccharomyces cerevisiae IBD2 in curated interaction databases, through Pathway Commons

IBD2 interacts with CCR4 (BioGRID) [PMID 29158339].